ESCRT II complex
Xenopus tropicalis, Gene Ontology annotations

An endosomal sorting complex required for transport and functions downstream of ESCRT I complex. It consists of the class E vacuolar protein sorting (Vps) proteins and is required for the membrane recruitment of ESCRT III complex and binds to ubiquitinated cargoes.

Identifier: GO:0000814
Parent terms: is a ESCRT complex; is a membrane protein complex; part of endosome membrane
Aspect: cellular component
Evidence codes: IBA biological aspect of ancestor; IEA electronic annotation

Genes annotated directly (3):
- snf8 (SNF8, ESCRT-II complex subunit): part of, IEA; IBA
- vps25 (vacuolar protein sorting 25 homolog): part of, IEA; IBA
- vps36 (vacuolar protein sorting 36 homolog): part of, IEA; IBA
